Organism: Canis lupus familiaris
Source: Gene Ontology annotations
Aspect: biological process
Evidence codes: IBA biological aspect of ancestor; IEA electronic annotation

Genes annotated directly (1):
- LOC100683481 (tyrosine-protein phosphatase non-receptor type 11-like): involved in, IBA

Genes annotated directly: involved in, IEA (6):
- ERBB3 (erb-b2 receptor tyrosine kinase 3)
- GABPA (GA binding protein transcription factor subunit alpha)
- MAP2K1 (mitogen-activated protein kinase kinase 1)
- MAPK1 (mitogen-activated protein kinase 1)
- MVP (major vault protein)
- RAF1 (Raf-1 proto-oncogene, serine/threonine kinase)

Further genes annotated to more specific terms (35):
- PLCG1 (phospholipase C gamma 1)
- SOX9 (SRY-box transcription factor 9)
- SHC1 (SHC adaptor protein 1)
- ABL1 (ABL proto-oncogene 1, non-receptor tyrosine kinase)
- VIL1 (villin 1)
- BTC (betacellulin)
- NPR2 (natriuretic peptide receptor 2)
- HBEGF (heparin binding EGF like growth factor)
- SOCS5 (suppressor of cytokine signaling 5)
- EREG (epiregulin)
- TGFA (transforming growth factor alpha)
- SOS1 (SOS Ras/Rac guanine nucleotide exchange factor 1)
- NRG2 (neuregulin 2)
- ADRA2A (adrenoceptor alpha 2A)
- ERBB4 (erb-b2 receptor tyrosine kinase 4)
- CTNNB1 (catenin beta 1)
- IQGAP1 (IQ motif containing GTPase activating protein 1)
- PDPK1 (3-phosphoinositide dependent protein kinase 1)
- PIGR (polymeric immunoglobulin receptor)
- EGFR (epidermal growth factor receptor)
- ERBB2 (erb-b2 receptor tyrosine kinase 2)
- CPNE3 (copine 3)
- EGF (epidermal growth factor)
- ADRA2B (adrenoceptor alpha 2B)
- DGKQ (diacylglycerol kinase theta)
- NRG3 (neuregulin 3)
- EPGN (epithelial mitogen)
- PRICKLE1 (prickle planar cell polarity protein 1)
- BRAF (B-Raf proto-oncogene, serine/threonine kinase)
- PTK2B (protein tyrosine kinase 2 beta)
- MYOC (myocilin)
- HDAC6 (histone deacetylase 6)
- GAREM1 (GRB2 associated regulator of MAPK1 subtype 1)
- SACK1A (scaffolding CK1 anchoring protein A)
- AREG (amphiregulin)

GO term: ERBB signaling pathway
The series of molecular signals initiated by binding of a ligand to a member of the ERBB family of receptor tyrosine kinases on the surface of a cell, and ending with the regulation of a downstream cellular process, e.g. transcription.
Identifier: GO:0038127
Synonyms: EGF receptor family signaling pathway; ErbB signaling; ERBB signalling pathway
Parent terms: is a cell surface receptor protein tyrosine kinase signaling pathway
Child terms with annotated genes: epidermal growth factor receptor signaling pathway (33); ERBB2 signaling pathway (12); ERBB3 signaling pathway (5); ERBB4 signaling pathway (5)
